Abnormal mean corpuscular volume
Homo sapiens, Human Phenotype Ontology gene annotations

A deviation from normal of the mean corpuscular volume, or mean cell volume (MCV) of red blood cells, usually taken to be 80 to 100 femtoliters.

Identifier: HP:0025065
Synonyms: Abnormal erythrocyte volume; Abnormal MCV
Parent terms: is a Abnormal erythrocyte morphology
Child terms with annotated genes: Increased mean corpuscular volume (55); Decreased mean corpuscular volume (14)

Genes with this phenotype in their diseases (1):
- RHAG (Rh associated glycoprotein): Overhydrated hereditary stomatocytosis (ORPHA:3203, very frequent)

Further genes annotated to more specific terms (66):
ABCB6, ADA2, ANKRD11, CBLIF, COPZ1, DHFR, DNAJC21, DUT, EFL1, ETV6, FAAP100, FDXR, GATA1, GLRX5, GTF2E2, HBB, HEATR3, KCNN4, KIF23, KLF1, LARS2, LIG1, LPIN2, MDM4, MMADHC,
MTRR, PIEZO1, POT1, RACGAP1, RPL11, RPL15, RPL17, RPL18, RPL26, RPL27, RPL31, RPL35, RPL35A, RPL5, RPL8, RPL9, RPS10, RPS15A, RPS17, RPS19, RPS20, RPS24, RPS26, RPS27, RPS28,
RPS29, RPS7, SAMD9, SAMD9L, SBDS, SLC11A2, SLC25A38, SLC4A1, SPTB, STEAP3, TERC, TERT, TINF2, TMPRSS6, TRNT1, TSR2
